# platelet-derived growth factor beta-receptor activity

Organism: Bos taurus
Source: Gene Ontology annotations
Aspect: molecular function
Evidence codes: IBA biological aspect of ancestor; IEA electronic annotation

Combining with platelet-derived growth factor isoform PDGF-BB or PDGF-AB to initiate a change in cell activity.

Genes annotated directly (1):
- PDGFRB (platelet derived growth factor receptor beta): enables, IEA; IBA

Identifier: GO:0005019
Synonyms: PDGF beta-receptor activity
Parent terms: is a platelet-derived growth factor receptor activity
